Organism: Mus musculus
Source: Rat Genome Database disease ontology annotations
Evidence codes: IAGP association of genotype and phenotype

Genes annotated directly (2):
- Slx1b (structure-specific endonuclease subunit SLX1B): IAGP from MouseDO
- Slx4 (SLX4 structure-specific endonuclease subunit): IAGP from MouseDO

Disease: Fanconi-like syndrome
A syndrome characterized by pancytopenia, immune deficiency and cutaneous malignancies.
Identifier: DOID:0090066
Parent terms: is a pancytopenia; is a primary immunodeficiency disease; is a Delayed Hypersensitivity; is a Skin Neoplasms
